# KL001

Organism: Homo sapiens
Source: Probes & Drugs

Targets (5):
- CRY1 (cryptochrome circadian regulator 1): cellular pActivity 5.03
- CRY2 (cryptochrome circadian regulator 2): cellular pActivity 6.47
- LEF: biochemical pActivity 5.0
- PER2 (period circadian regulator 2): biochemical pActivity 6.47; cellular pActivity 6.06
- TSHR (thyroid stimulating hormone receptor): biochemical pActivity 4.5
